Gene set: regulation of glucocorticoid biosynthetic process
Species: Homo sapiens
Database: Harmonizome dataset GO Biological Process Annotations
Description: Any process that modulates the frequency, rate or extent of the chemical reactions and pathways resulting in the formation of glucocorticoids. (Gene Ontology, GO_0031946)
Link: http://amigo.geneontology.org/amigo/term/GO:0031946
Set type: biological process
Association: gene-biological process associations from curated gene annotations
Measurement: association by literature curation

Genes (7):
NR3C1, BMP2, ATP1A1, REST, BMP5, DKK3, WNT4
